Organism: Homo sapiens
Source: ChEA3 tissue library, pancreas
Content: genes co-expressed with the factor in samples of this tissue

Co-expressed genes (300):
AC087762.1 DMRTA2 MAGEA1 CSAG2 GAGE12F GAGE12G MAGEA3 AC114812.5 PADI3 SPANXC MAGEA6 TRERF1 NKX1-2 CYCSP6 S100A2 AQP3 CTD-2228K2.1 SOX7 PAX7 DUSP5P1 RP11-568A7.1 ULBP2 LHX1 PGLYRP3 SLC1A5
HS3ST1 RP11-680G24.1 RP11-799D4.1 LPXN UGT1A10 MTCYBP16 IGKV1OR-3 EBF3 HAS3 FRMD8 AHRR ANK1 SIX1 OR5B21 CAPNS2 RPE65 TP63 ERAP2 SLCO4A1 ALG1L13P SLC20A1 RP11-1223D19.2 ISL2 KRT5 STMN3
BCAR3 FOXL2 ARL4C RP11-259P6.3 HOXA13 BCAN R3HDML PTPRQ BMP7 PLCD3 SSTR5 GPSM2 ZIC5 ULBP3 KLK13 RXFP4 GGTLC5P DLX1 OR7E4P ESPNL SACK1C DUXAP8 PLBD1 TFAP2A CD109
ZIC2 PHLDA1 HCAR2 FERMT1 TOR4A FOXL1 ABCD1 ZNF280A LRP5 PORCN NLRP3P1 TCFL5 NECTIN1 RP11-550F7.1 NCAPD2 CLDN17 PIWIL1 SHH CAPRIN2 GJB5 EDAR USP32P3 SPTBN2 ANKRD13B PLOD1
EPHX4 HSD17B1P1 IGFBP1 SPATA25 RP11-598D12.4 RAET1G HMMR NGEF SERPINB13 SIX4 GINS4 SLC38A1 ACSL3 PC PARP4P1 CHST7 CLMP RAET1K SCDP1 ICAM5 NIPAL4 ADAMTS15 MYC NRROS ACACA
KB-1269D1.8 NT5E SLC38A2 SLCO1B7 LMNB2 ELFN2 EPOP DNAAF5 FST SMC1B SLC7A5P1 PCNX3 TOP1MT ATP5MC1P6 CSE1L ADRA1B SIGLEC16 COL6A4P1 SLC5A3 CALML6 CYB5B FOXD2 CNOT6LP1 SIGMAR1 KIRREL1
MCM7 SUPT16HP1 ASPM NDC1 RP11-565P22.6 MCIDAS PCSK6 AC093724.2 MTCL2 SRPK1 UGT1A2P CPT1A POGLUT3 GGT1 HOXB8 HPCAL1 NUF2 IL1B EN2 CDCA2 HK2P1 GNE NOP2 SPRY4 IL9RP3
MTMR1 GART IRAK1 NR2F1 HCN2 MAGEA2 GJB4 TRIP6 SOX15 DTL SLCO1B3 VTI1BP4 PCK2 CRAT KIF18A TTK AC009302.2 ULBP1 CLCA4 KIF14 BTN2A3P EGFR GPR153 HFE SERBP1
CBY2 TAS1R3 TTLL12 HBEGF CTC-518B2.8 CNN2P9 RP11-819M15.2 SHMT1P1 ACER3 UHRF1 OSR2 SLC6A9 RP11-545J16.1 LRP8 APLP2 OTX1 CELSR1 CD9 C1orf226 COLGALT1 CDC25B FOXL2NB UBQLN4 SHMT2 ACOT7
ABC13-48559800H2.1 CTC-281F24.5 ATP5MF-PTCD1 FAM86JP DLGAP5 NEMP1 DND1P1 SHC3 MCM10 KIF20B WDHD1 CHPF ATAD3A HNRNPA1P10 APOBEC3C PAICS SEMA3A TOP2A SLC7A5 RP11-736N17.11 AC254788.1 YBX1 ADRA1D HTR1D KIF11
KHSRP TDGP1 INTS13 OTOP3 NACC1 CKAP2 TOX2 PFAS TLR6 AMIGO2 TMEM221 IRX5 TNFRSF10A ERFE ADM2 RUMY3 ADCY7 ARB2BP TAF4 SHCBP1 DEPDC1 CBX3P9 PRPS2 TMIE ERCC6L
RP13-39P12.2 RP11-203P23.2 SNRPEP4 SHISA2 HASPIN CHAF1A ZMYM1 SMC4 NKX3-2 RP11-424C20.2 CDCA7 CRYZP1 RFWD3 ORC1 HJURP NDE1 ALX3 TINAGL1 RTL3 YBX1P10 SLCO1B1 G6PD MAK16 SLC6A12 SREBF1

Transcription factor: EN1 (engrailed homeobox 1)
